# decreased Spt5-CTD binding

Organism: Schizosaccharomyces pombe
Source: PomBase single-locus phenotype annotations

A molecular function phenotype in which binding by a gene product to the Spt5 CTD domain is decreased. The affected gene product may be encoded by the mutated gene, or by a different gene.

Genes whose perturbation gives this phenotype (1):
- ceg1 (mRNA guanylyltransferase Ceg1): pce1-G276R (amino_acid_mutation, Overexpression, Other) PMID:24939935

Identifier: FYPO:0008182
Parent terms: is a binding phenotype
